Organism: Rattus norvegicus
Source: miEAA, miRWalk GO mature

microRNAs (1):
- rno-miR-27a-3p

microRNA set: GO0045778 positive regulation of ossification
